# Npas4 (neuronal PAS domain protein 4)

Organism: Mus musculus
Source: DoRothEA, low-confidence levels D and E
Confidence scale: A (highest, curated) to E (lowest, predicted from motifs or co-expression)

Confidence E, positive mode of regulation (358):
1700088E04Rik, 2510009E07Rik, 4930447C04Rik, Ackr3, Acta2, Actb, Actc1, Actg2, Actn1, Adarb1, Adcy5, Adcyap1r1, Adra1d, Aff3, Ajm1, Ak5, Akap6, Aldh1b1, Amigo2, Ankrd34c, Aoc3, Aopep, Arhgef17, Arhgef25, Arhgef39,
Arhgef9, Armc3, Arvcf, Asb2, Atp10a, Atp2b4, Bag2, Bche, Brsk1, C1qtnf2, Ca9, Cabp1, Cacna1c, Cacna1h, Cacnb2, Cald1, Camk2a, Camk2g, Cap2, Casq1, Casq2, Cbln1, Cbx6, Ccdc107, Ccdc136,
Ccdc9b, Ccn1, Ccn2, Ccn3, Cfl2, Chd5, Chrdl1, Chrm3, Ckb, Cnn1, Col15a1, Col16a1, Col4a5, Col4a6, Col5a1, Col6a1, Col6a2, Cpne6, Cpxm2, Cspg4, Csrp1, Ctxn1, Cys1, Daam2, Dact3,
Dagla, Dapk3, Dbndd2, Dchs2, Dclk2, Dennd2b, Des, Dgkg, Dip2c, Dkk3, Dmd, Dmpk, Dnajb5, Dpp6, Dpysl3, Dstn, Dtna, Dusp8, Dync1i1, Egr3, Egr4, Ehbp1l1, Enah, Epha7, Ephb1,
Eppk1, Fabp3, Fam178b, Fam181b, Fat3, Faxc, Fbxl22, Fermt2, Fhl1, Filip1, Filip1l, Flna, Flnc, Fn1, Fnbp1, Frrs1l, Fxyd6, Gabarap, Galnt17, Gipc3, Gjc1, Glipr2, Gnao1, Gnaz, Gpr17,
Gpr20, Gpr26, Grik5, Hacd1, Hapln2, Heph, Hey2, Hmcn2, Hsd17b6, Hspa2, Hspb6, Hspb7, Htr1b, Htr2a, Ica1l, Igsf9b, Il17b, Ilk, Iqschfp, Irag1, Itga1, Itga7, Itga8, Itgb1bp2, Itgb3,
Itih3, Itih5, Itpr1, Jph2, Kcna5, Kcnab1, Kcnb1, Kcnh2, Kcnip3, Kcnma1, Kcnmb1, Kcnq4, Kctd16, Lbh, Ldb3, Lgi2, Lgr6, Lims2, Lmod1, Loxl1, Ltbp1, Macf1, Maob, Map6, Mapk4,
Mapk8ip1, Marveld1, Mcam, Mettl24, Mical1, Mical3, Micall1, Mn1, Morn5, Mpp2, Mrgprf, Msrb3, Myadm, Myef2, Myh11, Myl6, Myl9, Mylk, Myo3a, Myocd, Myom1, Ncald, Ncs1, Nexn, Nfasc,
Niban1, Nme4, Npy1r, Nr4a1, Nrk, Nrp2, Nrxn3, Nt5dc3, Ntf3, Ntm, Ntrk3, Opcml, P2rx1, Palld, Pbxip1, Pcdh7, Pcp4, Pcp4l1, Pcyt1b, Pde5a, Pdlim3, Pdlim4, Pdlim7, Pdzd4, Pdzrn4,
Pgbd1, Pgm5, Phyhip, Pi16, Pip5k1c, Pipox, Pkd1, Pld5, Plekho1, Plin4, Pln, Plxnb3, Pnck, Pomgnt2, Popdc1, Popdc2, Ppp1r12a, Ppp1r12b, Ppp1r12c, Ppp1r14a, Ppp1r9a, Ppp2r2b, Prdm16, Prima1, Prkg1,
Prn, Prnd, Prss35, Prune2, Ptch2, Ptchd1, Ptges3l, Ptgs2, Pygm, Rab9b, Ramp1, Rasgrp2, Rasl12, Rbfox2, Rbfox3, Rbm24, Rbm38, Rbpms, Rbpms2, Reep1, Reep2, Rerg, Rps6kl1, Ryr2, Ryr3,
Sbspon, Schip1, Scrg1, Scube3, Sdc3, Sgca, Sh3bgr, Slc25a4, Slc26a10, Slc35f4, Slc45a1, Slc4a3, Slc5a7, Slc8a1, Slc8a2, Slit2, Slitrk3, Slmap, Smoc2, Smtn, Sorbs1, Sorcs3, Speg, Spopfm1, Spopfm2,
Spopfm3, Sptbn4, Srf, Srl, Srpk3, Ssc5d, St6gal2, Stk33, Stk38l, Stum, Stxbp5l, Sulf1, Svil, Synm, Synpo2, Sytl2, Taf10, Tagln, Tbc1d1, Tbxa2r, Tcf7l1, Tdpoz1, Tdpoz2, Tdpoz3, Tdpoz4,
Tdpoz5, Tdpoz6, Tdpoz7, Tdpoz8, Tdpoz9, Tead3, Tent5b, Tes, Tgfb1i1, Tinagl1, Tmem158, Tmem35a, Tnip1, Tnrc18, Tpcn2, Tpm1, Tpm2, Tpsg1, Traf5, Trp53tg5, Tspan18, Tspan2, Tspoap1, Ttll7, Tuba1a,
Vcl, Wdr1, Wfdc1, Wfdc2, Wipf3, Wnk2, Wscd2, Zyx
